# transcription preinitiation complex assembly

Organism: Xenopus tropicalis
Source: Gene Ontology annotations
Aspect: biological process
Evidence codes: IEA electronic annotation

The formation of a large multiprotein-DNA complex that self-assembles on gene promoter through the sequential recruitment of the general initiation factors that compose the preinitiation complex (PIC). The PIC engages the RNA polymerase on its DNA template strand and sparks polymerization of the first few RNA nucleotides.

Genes annotated directly (3):
- brf2 (BRF2 general transcription factor IIIB subunit): acts upstream of or within, IEA
- gtf2b (general transcription factor 2B): acts upstream of or within, IEA
- brf1 (BRF1 general transcription factor IIIB subunit): acts upstream of or within, IEA

Further genes annotated to more specific terms (13):
bdp1, dr1, gtf2a2, polr1e, taf1, taf11, taf12, taf1b, taf2, taf6, taf6l, taf7L, taf9b

Identifier: GO:0070897
Synonyms: DNA-dependent transcriptional preinitiation complex assembly; DNA-templated transcriptional preinitiation complex assembly
Parent terms: is a protein-DNA complex assembly; part of DNA-templated transcription initiation
Child terms with annotated genes: RNA polymerase I preinitiation complex assembly (2); RNA polymerase II preinitiation complex assembly (11); RNA polymerase III preinitiation complex assembly (1)
